# ATP-dependent polynucleotide 5'-hydroxyl-kinase activity

Organism: Homo sapiens
Source: Gene Ontology annotations
Aspect: molecular function
Evidence codes: IEA electronic annotation

Catalysis of the reaction: ATP + 5'-dephosphopolynucleotide = ADP + 5'-phosphopolynucleotide. The polynucleotide may be DNA or RNA.

Genes annotated directly (3):
- CLP1 (cleavage factor polyribonucleotide kinase subunit 1): enables, IEA
- NOL9 (nucleolar protein 9): enables, IEA
- PNKP (polynucleotide kinase 3'-phosphatase): enables, IEA

Further genes annotated to more specific terms (1):
N4BP2

Identifier: GO:0051734
Parent terms: is a polynucleotide 5'-hydroxyl-kinase activity
Child terms with annotated genes: ATP-dependent polydeoxyribonucleotide 5'-hydroxyl-kinase activity (4); ATP-dependent polyribonucleotide 5'-hydroxyl-kinase activity (2)
